Organism: Homo sapiens
Source: GenCC gene-disease validity submissions

Genes (1):
- PSMG2 (proteasome assembly chaperone 2): limited (unknown, Labcorp Genetics (formerly Invitae)) PMID:30664889; limited (autosomal recessive, PanelApp Australia) PMID:30664889

Disease: proteasome-associated autoinflammatory syndrome 4
Identifier: MONDO:0030931
